Organism: Xenopus laevis
Source: Alliance of Genome Resources disease annotations
Evidence codes: IEA electronic annotation

Associated genes (1):
- ubr1.L (ubiquitin protein ligase E3 component n-recognin 1 L homeolog): implicated via orthology, IEA based on UBR1 (Hsa)

Disease: Johanson-Blizzard syndrome
A syndrome that involves abnormal development of the pancreas, nose and scalp, with mental retardation, hearing loss and growth failure. It is inherited in an autosomal recessive manner.
Identifier: DOID:14694
Synonyms: ectodermal dysplasia-exocrine pancreatic insufficiency; JBS; malabsorption-ectodermal dysplasia-nasal alar hypoplasia; nasal alar hypoplasia, hypothyroidism, pancreatic achylia, and congenital deafness; nasal alar hypoplasia, hypothyroidism, pancreatic achylia, congenital deafness
Parent terms: is a autosomal recessive disease; is a sensorineural hearing loss; is a imperforate anus; is a intellectual disability; is a exocrine pancreatic insufficiency; is a hypothyroidism; is a ectodermal dysplasia; is a syndrome; is a Growth Disorders
